Gadus chalcogrammus: curated Gene Ontology annotations
Source: UniProt-GOA
Evidence codes: ISS sequence or structural similarity

cell body (cellular component, GO:0044297)
- Q78DJ9 (Alpha skeletal actin-2): located in, ISS (part of mesenchymal stem cell)

cytoplasm (cellular component, GO:0005737)
- Q78DJ9: located in, ISS (part of mesenchymal stem cell)

filopodium (cellular component, GO:0030175)
- Q78DJ9: located in, ISS (part of mesenchymal stem cell)

lamellipodium (cellular component, GO:0030027)
- Q78DJ9: located in, ISS (part of mesenchymal stem cell)

mesenchyme migration (biological process, GO:0090131)
- Q78DJ9: involved in, ISS

positive regulation of gene expression (biological process, GO:0010628)
- Q78DJ9: involved in, ISS (has input UniProtKB:E1C3A6)
